# insular cortex

Organism: Mus musculus
Source: Alliance of Genome Resources curated wild-type expression
Aspect: anatomical structure

Genes expressed here (23):
- Adam11 (a disintegrin and metallopeptidase domain 11): (TS28, RNA in situ) PMID:12088751
- Arc (activity regulated cytoskeletal-associated protein): (TS27, RNA in situ) PMID:25450958; (TS28, RNA in situ) PMID:25450958
- Cygb (cytoglobin): (TS28, RNA in situ) PMID:16899760
- Dmrt2 (doublesex and mab-3 related transcription factor 2): (TS26, RNA in situ) PMID:41630050; (TS28, RNA in situ) PMID:41630050
- Efna5 (ephrin A5): (TS26, immunohistochemistry) PMID:20738842
- Epha5 (Eph receptor A5): (TS27, knock-in reporter) PMID:19326470; (TS28, RNA in situ) PMID:9221918; 1 more
- Gadd45a (growth arrest and DNA-damage-inducible 45 alpha): (TS27, RNA in situ) PMID:25450958; (TS28, RNA in situ) PMID:25450958
- Gadd45b (growth arrest and DNA-damage-inducible 45 beta): (TS27, RNA in situ) PMID:25450958; (TS28, RNA in situ) PMID:25450958
- Gadd45g (growth arrest and DNA-damage-inducible 45 gamma): (TS28, RNA in situ) PMID:25450958; (TS27, RNA in situ) PMID:25450958
- Grin2b (glutamate receptor, ionotropic, NMDA2B (epsilon 2)): (TS28, western) PMID:21576927
- Lsamp (limbic system-associated membrane protein): (TS28, RNA in situ) PMID:24633737; (TS28, RNA in situ) PMID:9221918
- Med1 (mediator complex subunit 1): (TS28, RNA in situ) PMID:12270043
- Pcdh11x (protocadherin 11 X-linked): (TS27, RNA in situ) PMID:15905963
- Pcdh7 (protocadherin 7): (TS27, RNA in situ) PMID:15905963
- Pcdh9 (protocadherin 9): (TS27, RNA in situ) PMID:15905963
- Pou2f2 (POU domain, class 2, transcription factor 2): (TS28, RNA in situ) PMID:1550677
- Tenm1 (teneurin transmembrane protein 1): (TS26, RNA in situ) PMID:16919471; (TS27, RNA in situ) PMID:16919471
- Tenm2 (teneurin transmembrane protein 2): (TS26, RNA in situ) PMID:16919471; (TS27, RNA in situ) PMID:16919471
- Tenm3 (teneurin transmembrane protein 3): (TS26, RNA in situ) PMID:16919471; (TS27, RNA in situ) PMID:16919471
- Tenm4 (teneurin transmembrane protein 4): (TS26, RNA in situ) PMID:16919471; (TS27, RNA in situ) PMID:16919471
- Tspyl2 (TSPY-like 2): (TS28, western) PMID:21576927
- Usp8 (ubiquitin specific peptidase 8): (TS27, immunohistochemistry) PMID:20633544
- Wfs1 (wolframin ER transmembrane glycoprotein): (TS28, RNA in situ) PMID:24694561; (TS27, RNA in situ) PMID:24694561

Further genes annotated to more specific terms (2):
- Foxg1 (forkhead box G1)
- Podxl (podocalyxin-like)

Identifier: EMAPA:35432
Parent terms: is a neocortex region
Child terms with annotated genes: lateral entorhinal cortex (2)
